Organism: Homo sapiens
Source: miEAA, miRWalk GO mature

microRNAs (91):
hsa-miR-30a-5p, hsa-miR-192-5p, hsa-miR-221-3p, hsa-miR-320a-3p, hsa-let-7a-5p, hsa-miR-342-3p, hsa-miR-454-3p, hsa-miR-133a-3p, hsa-miR-21-5p, hsa-miR-18a-5p, hsa-miR-100-5p, hsa-miR-375-3p, hsa-miR-214-3p, hsa-miR-324-5p, hsa-miR-380-5p, hsa-miR-484, hsa-miR-615-3p, hsa-miR-122-5p, hsa-miR-125a-5p, hsa-let-7e-5p, hsa-miR-24-3p, hsa-miR-215-5p, hsa-miR-141-3p, hsa-miR-372-3p, hsa-miR-605-5p,
hsa-miR-20a-5p, hsa-miR-29c-3p, hsa-miR-758-3p, hsa-miR-19a-3p, hsa-miR-138-5p, hsa-miR-16-5p, hsa-miR-608, hsa-miR-150-5p, hsa-miR-374a-5p, hsa-miR-296-5p, hsa-miR-365a-3p, hsa-miR-106b-5p, hsa-miR-15a-5p, hsa-miR-199a-5p, hsa-miR-34a-5p, hsa-miR-149-5p, hsa-miR-346, hsa-miR-132-3p, hsa-miR-128-3p, hsa-miR-182-5p, hsa-miR-340-5p, hsa-miR-30d-5p, hsa-miR-421, hsa-miR-25-3p, hsa-miR-92a-3p,
hsa-miR-302b-3p, hsa-miR-1285-3p, hsa-miR-22-3p, hsa-miR-181a-5p, hsa-miR-7-5p, hsa-miR-130b-3p, hsa-miR-196a-5p, hsa-miR-17-5p, hsa-miR-93-5p, hsa-miR-3144-3p, hsa-miR-27a-3p, hsa-miR-494-3p, hsa-miR-222-3p, hsa-miR-20a-3p, hsa-miR-26b-5p, hsa-miR-485-5p, hsa-miR-93-3p, hsa-miR-98-5p, hsa-miR-103a-3p, hsa-miR-196b-5p, hsa-miR-10b-5p, hsa-miR-124-3p, hsa-miR-101-3p, hsa-miR-455-3p, hsa-miR-19b-3p,
hsa-miR-612, hsa-miR-590-3p, hsa-miR-331-3p, hsa-let-7b-5p, hsa-miR-195-5p, hsa-miR-32-5p, hsa-miR-155-5p, hsa-miR-101-5p, hsa-miR-193b-3p, hsa-miR-148b-3p, hsa-miR-203a-3p, hsa-miR-335-5p, hsa-miR-504-5p, hsa-miR-370-3p, hsa-miR-1-3p, hsa-miR-125b-5p

microRNA set: GO0043525 positive regulation of neuron apoptotic process
